Curated Gene Ontology annotations of one organism
Evidence codes: ISS sequence or structural similarity

mitochondrial inner membrane (cellular component, GO:0005743)
- COX3 (Cytochrome c oxidase subunit 3): located in, ISS
- MT-CYB (Cytochrome b): located in, ISS
- COX1 (Cytochrome c oxidase subunit 1): located in, ISS
- COX2 (Cytochrome c oxidase subunit 2): located in, ISS

4 iron, 4 sulfur cluster binding (molecular function, GO:0051539)
- ftrB (Ferredoxin-thioredoxin reductase, catalytic chain): enables, ISS

cytochrome-c oxidase activity (molecular function, GO:0004129)
- COX3: enables, ISS
- COX1: enables, ISS
- COX2: enables, ISS

electron transfer activity (molecular function, GO:0009055)
- ftrB: enables, ISS

uroporphyrin-III C-methyltransferase activity (molecular function, GO:0004851)
- cobA (Uroporphyrinogen-III C-methyltransferase): enables, ISS

Organism: Cyanidium caldarium
